GO term: oncogene-induced cell senescence
Species: Rattus norvegicus
Database: Gene Ontology annotations
Description: A cellular senescence process associated with the dismantling of a cell as a response to oncogenic stress, such as the activation of the Ras oncogenic family.
Identifier: GO:0090402
Synonyms: OIS
Parent terms: is a cellular senescence
Aspect: biological process
Evidence codes: IEA electronic annotation; ISO sequence orthology; ISS sequence or structural similarity

Genes annotated directly (7):
- Hmga2 (high mobility group AT-hook 2): involved in, ISS; IEA; ISO
- Pml (PML nuclear body scaffold): involved in, IEA; ISO
- Hras (HRas proto-oncogene, GTPase): acts upstream of or within, ISO
- Hmga1 (high mobility group AT-hook 1): involved in, ISS; ISO
- Cdkn2a (cyclin-dependent kinase inhibitor 2A): acts upstream of or within, ISO
- Spi1 (Spi-1 proto-oncogene): involved in, IEA; ISO
- Cdkn1a (cyclin-dependent kinase inhibitor 1A): acts upstream of or within, ISO
